# IDP phosphatase activity

Organism: Xenopus tropicalis
Source: Gene Ontology annotations
Aspect: molecular function
Evidence codes: IEA electronic annotation

Catalysis of the reaction: IDP + H2O = IMP + H+ + phosphate.

Genes annotated directly (1):
- nudt16 (nudix hydrolase 16): enables, IEA

Identifier: GO:1990003
Synonyms: IDPase activity; inosine diphosphatase activity; inosine-diphosphatase activity
Parent terms: is a nucleoside diphosphate phosphatase activity
